Structure: Purkinje cell layer corpus cerebelli
Species: Danio rerio
Database: Alliance of Genome Resources curated wild-type expression
Description: Portion of tissue that is part of the corpus cerebelli and contains Purkinje cells.
Identifier: ZFA:0001706
Parent terms: is a anatomical entity; is a portion of tissue; part of corpus cerebelli
Child terms with annotated genes: Purkinje cell (65)
Aspect: zebrafish anatomy

Genes expressed here (11):
- auts2a (activator of transcription and developmental regulator AUTS2 a): (Juvenile:Days 30-44, RNA in situ) PMID:28626003
- ca8 (carbonic anhydrase 8 (inactive)): (Adult, RNA in situ) PMID:30862666
- fbrsl1 (fibrosin like 1): (Juvenile:Days 30-44, RNA in situ) PMID:28626003
- grm1a (glutamate metabotropic receptor 1a): (Adult, RNA in situ) PMID:23047810
- grm1b (glutamate metabotropic receptor 1b): (Adult, RNA in situ) PMID:23047810
- grm5a (glutamate metabotropic receptor 5a): (Adult, RNA in situ) PMID:23047810
- nlgn4xb (neuroligin 4 X-linked b): (Adult, RNA in situ) PMID:20063411
- ppp1r1b (protein phosphatase 1, regulatory (inhibitor) subunit 1B): (Adult, immunohistochemistry) PMID:27540357
- ptf1a (pancreas associated transcription factor 1a): (Hatching:Long-pec, RNA in situ) PMID:32812127
- pvalb7 (parvalbumin 7): (Juvenile:Days 30-44, immunohistochemistry) PMID:31323192; (Larval:Days 14-20, immunohistochemistry) PMID:31323192
- stub1 (STIP1 homology and U-Box containing protein 1): (Adult, RNA in situ) PMID:34630034

Further genes annotated to more specific terms (60):
adra2a, aldoca, atp2a3, camk2d1, camkvl, casq2, dazap1, dgkh, dnajb6b, dyrk1aa, dyrk1ab, ebf3a, fmr1, foxp1b, foxp4, fxr1, gad1b, gad2, gdnfa, gnaq, grid2, grid2ipa, inaa, inab, itpr1b,
kcnc3a, kcnj3a, lingo4b, lmo1, mb, mpped1, mpz, ncam1a, nhsl1a, pbxip1b, pfkfb3, phactr4b, pink1, plxdc1, pvalb6, rgs3a, roraa, rorb, scn8aa, sema7a, septin3, septin5a, septin5b, septin8a, septin8b,
si:dkey-35i13.1, skor1b, skor2, sncgb, ssx2ipb, st6galnac5b, st8sia2, st8sia4, trim66, znf385c
